# mitochondrial DNA repair

Organism: Schizosaccharomyces pombe
Source: Gene Ontology annotations
Aspect: biological process
Evidence codes: IBA biological aspect of ancestor; IC inferred by curator; IMP mutant phenotype; NAS non-traceable author statement

The process of restoring mitochondrial DNA after damage.

Genes annotated directly (4):
- msh1 (mismatch repair ATPase msh1): involved in, IBA
- nth1 (DNA endonuclease III): involved in, NAS
- pfh1 (DNA repair and recombination protein): involved in, IMP PMID:18725402
- uve1 (endonuclease Uve1): involved in, IMP PMID:10373519; IBA

Genes annotated directly: involved in, IC (5):
mgm101 ung1 rev1 rev3 rev7

Identifier: GO:0043504
Parent terms: is a DNA repair; is a mitochondrial DNA metabolic process
